Organism: Homo sapiens
Source: DIANA-TarBase v9

Targets supported by HITS-CLIP (34):
- NAP1L5 (nucleosome assembly protein 1 like 5)
- SMARCA5 (SNF2 related chromatin remodeling ATPase 5)
- MARCHF6 (membrane associated ring-CH-type finger 6)
- TCEA1 (transcription elongation factor A1)
- CPSF6 (cleavage and polyadenylation specific factor 6)
- TOP2B (DNA topoisomerase II beta)
- BTBD3 (BTB domain containing 3)
- TMEM135 (transmembrane protein 135)
- KMT2C (lysine methyltransferase 2C)
- FBXO7 (F-box protein 7)
- EIF4G1 (eukaryotic translation initiation factor 4 gamma 1)
- RPSA (ribosomal protein SA)
- SLC38A2 (solute carrier family 38 member 2)
- PCDH9 (protocadherin 9)
- RBBP5 (RB binding protein 5, histone lysine methyltransferase complex subunit)
- HNRNPA3 (heterogeneous nuclear ribonucleoprotein A3)
- NALCN (sodium leak channel, non-selective)
- ANP32A (acidic nuclear phosphoprotein 32 family member A)
- RIMKLB (ribosomal modification protein rimK like family member B)
- NDFIP2 (Nedd4 family interacting protein 2)
- SPIN1 (spindlin 1)
- RBM39 (RNA binding motif protein 39)
- TBL1XR1 (TBL1X/Y related 1)
- MED28 (mediator complex subunit 28)
- EPS15 (epidermal growth factor receptor pathway substrate 15)
- NEGR1 (neuronal growth regulator 1)
- NPTN (neuroplastin)
- KLHDC10 (kelch domain containing 10)
- LDLR (low density lipoprotein receptor)
- PEG3 (paternally expressed 3)
- PLEKHA3 (pleckstrin homology domain containing A3)
- PTPRM (protein tyrosine phosphatase receptor type M)
- ST3GAL6 (ST3 beta-galactoside alpha-2,3-sialyltransferase 6)
- CEP192 (centrosomal protein 192)

microRNA: hsa-miR-548z
